protein-DNA complex
Gallus gallus, Gene Ontology annotations

A macromolecular complex containing both protein and DNA molecules.

Identifier: GO:0032993
Synonyms: DNA-protein complex
Parent terms: is a protein-containing complex
Child terms with annotated genes: telomere cap complex (10); nucleosome (56); replisome (17); DNA replication preinitiation complex (7); pre-replicative complex (1); DNA recombinase complex (2); transcription preinitiation complex (11)
Aspect: cellular component
Evidence codes: IDA direct assay; IEA electronic annotation; ISS sequence or structural similarity

Genes annotated directly (6):
- PGR (progesterone receptor): part of, IDA PMID:2021645
- IKZF1 (IKAROS family zinc finger 1): part of, IDA PMID:20602434
- NKX2-5 (NK2 homeobox 5): part of, ISS; IEA
- TBX5 (T-box 5): part of, IEA; ISS
- ATP5I (ATP synthase, H+ transporting, mitochondrial Fo complex subunit E): part of, IDA PMID:2021645
- MYOG (myogenin): part of, ISS

Genes annotated directly: part of, IEA (21):
- A0A8V0ZQH1
- CHD4 (chromodomain helicase DNA binding protein 4)
- CTNNB1 (catenin beta 1)
- FOS (Fos proto-oncogene, AP-1 transcription factor subunit)
- HESX1 (HESX homeobox 1)
- HOXA11 (homeobox A11)
- JUP (junction plakoglobin)
- KDM5A (lysine (K)-specific demethylase 5A)
- MAX (MYC associated factor X)
- NFE2L2 (nuclear factor, erythroid 2 like 2)
- NFYA (nuclear transcription factor Y subunit alpha)
- PARP1 (poly(ADP-ribose) polymerase 1)
- PRKDC (protein kinase, DNA-activated, catalytic polypeptide)
- RAD51 (RAD51 recombinase)
- RAD52 (RAD52 homolog, DNA repair protein)
- SOX12 (SRY-box 12)
- SUZ12 (SUZ12 polycomb repressive complex 2 subunit)
- TCF7L2 (transcription factor 7-like 2 (T-cell specific, HMG-box))
- TOP1 (DNA topoisomerase I)
- XRCC5 (X-ray repair cross complementing 5)
- ZBTB17 (zinc finger and BTB domain containing 17)

Further genes annotated to more specific terms (103):
- PRPF19 (pre-mRNA processing factor 19)
- A0A8V0YVZ5
- H1-1L (H1.1L linker histone, cluster member)
- PRIM2 (primase (DNA) subunit 2)
- TERB1 (telomere repeat binding bouquet formation protein 1)
- MRGBP (MRG domain binding protein)
- RAG2 (recombination activating gene 2)
- ING3 (inhibitor of growth family member 3)
- H2BC38 (H2B clustered histone 38)
- MCM2 (minichromosome maintenance complex component 2)
- ACTL6A (actin like 6A)
- SLC5A8 (solute carrier family 5 member 8)
- H1-0 (H1.0 H5 linker histone)
- BRF2 (BRF2 RNA polymerase III transcription initiation factor subunit)
- H1-01 (H1.01 linker histone, cluster member)
- A0A8V0ZGC6
- RECQL5 (RecQ like helicase 5)
- TERF2 (telomeric repeat binding factor 2)
- H2AC39 (H2A clustered histone 39)
- P09987
- MCM3 (minichromosome maintenance complex component 3)
- POLD1 (DNA polymerase delta 1, catalytic subunit)
- TERF1 (telomeric repeat binding factor 1)
- SMARCAL1 (SWI/SNF related, matrix associated, actin dependent regulator of chromatin, subfamily a like 1)
- CENPA (centromere protein A)
- H2AFYMACROH2A1 (macroH2A.1 histone)
- A0A8V0YF45
- A0A8V0X2J5
- RAG1 (recombination activating 1)
- H2AZ1 (H2A.Z variant histone 1)
- RPA2 (replication protein A2)
- YEATS4 (YEATS domain containing 4)
- H2B-I
- POLD3 (DNA polymerase delta 3, accessory subunit)
- H2AFB2 (H2A histone FB2)
- H3-3A (H3.3 variant histone A)
- RPAP2 (RNA polymerase II associated protein 2)
- GINS3 (GINS complex subunit 3)
- H2BC35 (H2B clustered histone 35)
- A0A8V0YDA5
- KAT6B (lysine acetyltransferase 6B)
- H1-1R (H1.1R linker histone, cluster member)
- EP400 (E1A binding protein p400)
- H2B-VII
- RPRD2 (regulation of nuclear pre-mRNA domain containing 2)
- GLYR1 (glyoxylate reductase 1 homolog)
- H4C37 (H4 clustered histone 37)
- H2AZ2 (H2A.Z variant histone 2)
- RPA1 (replication protein A1)
- H2AX (H2A.X variant histone)
- MCM6 (minichromosome maintenance complex component 6)
- A0A8V0YNX2
- STN1 (STN1, CST complex subunit)
- POT1 (protection of telomeres 1)
- A0A8V0XUV6
- EPC2 (enhancer of polycomb homolog 2)
- BRF1 (BRF1, RNA polymerase III transcription initiation factor 90 kDa subunit)
- P15340
- DONSON (downstream neighbor of SON)
- A0A8V0YP06
- MPHOSPH8 (M-phase phosphoprotein 8)
- BRD8 (bromodomain containing 8)
- A0A8V0YLZ9
- BCAS2 (BCAS2 pre-mRNA processing factor)
- POLD4 (DNA polymerase delta 4, accessory subunit)
- PLRG1 (pleiotropic regulator 1)
- TAF10 (TATA-box binding protein associated factor 10)
- P02263
- H3-3B (H3.3 variant histone B)
- ACD (adrenocortical dysplasia homolog)
- HIST1H2B5L (histone cluster 1, H2B-V-like (similar to human histone cluster 1, class H2B genes))
- POLA2 (DNA polymerase alpha 2, accessory subunit)
- P35062
- RPRD1B (regulation of nuclear pre-mRNA domain containing 1B)
- ERCC3 (ERCC excision repair 3, TFIIH core complex helicase subunit)
- A0A8V0Y8Y5
- VPS72 (vacuolar protein sorting 72 homolog)
- MACROH2A2 (macroH2A.2 histone)
- H2BK1 (H2B.K variant histone 1)
- F1P5G5
- ORC3 (origin recognition complex subunit 3)
- GINS1 (GINS complex subunit 1)
- SLF1 (SMC5-SMC6 complex localization factor 1)
- H1-03 (H1.03 linker histone, cluster member)
- A0A8V0ZKV7
- GTF2H3 (general transcription factor IIH subunit 3)
- TWNK (twinkle mtDNA helicase)
- A0A8V0YH91
- POLA1 (DNA polymerase alpha 1, catalytic subunit)
- HELB (DNA helicase B)
- RPRD1A (regulation of nuclear pre-mRNA domain containing 1A)
- XPA (XPA, DNA damage recognition and repair factor)
- TEN1 (TEN1 CST complex subunit)
- IRF4 (interferon regulatory factor 4)
- H2A2BL (H2A histone 2BL)
- H4C38 (H4 clustered histone 38)
- H1-010 (H1.010 linker histone, cluster member)
- SHPRH (SNF2 histone linker PHD RING helicase)
- PRIM1 (primase (DNA) subunit 1)
- H1-10 (H1.10 linker histone)
- TERF2IP (TERF2 interacting protein)
- HP1BP3 (heterochromatin protein 1 binding protein 3)
- CTC1 (CTS telomere maintenance complex component 1)
